microRNA set: LTBP4
Species: Homo sapiens
Database: miEAA, NPInter mature

microRNAs (19):
hsa-miR-744-3p hsa-miR-16-1-3p hsa-miR-665 hsa-miR-455-3p hsa-miR-15b-3p hsa-miR-1180-3p hsa-miR-487b-3p hsa-miR-497-3p hsa-miR-15a-3p hsa-miR-663a hsa-miR-657 hsa-miR-424-3p hsa-miR-195-3p hsa-miR-4277 hsa-miR-30d-3p hsa-miR-299-3p hsa-miR-6838-5p hsa-miR-125a-3p hsa-miR-671-3p
